# G118

Organism: Homo sapiens
Source: Harmonizome dataset Klijn et al., Nat. Biotechnol., 2015 Cell Line Gene Expression Profiles
Set type: cell line
Association: gene-cell line associations by differential expression of gene across cell lines
Measurement: gene expression by RNA-seq

cell line derived from brain (Klijn et al., Nat. Biotechnol., 2015)

High expression (526):
GPAM, CRISPLD2, MEGF8, GBP1, ZNF526, SIM2, HYCC1, MARCKS, CDK19, CCDC71L, ADGRG4, OPN1SW, LOC100288152, SIPA1L2, CCNB3, ZSWIM4, ZNF547, FXYD5, FBN1, GSK3A, RNF146, SH3BP4, FBLIM1, CENPBD2P, MAP7D3,
KRABD4, RABAC1, CIC, SAMD14, SSC5D, ANKRD13C, ANLN, MED29, ERF, CEP89, PAX6, DSE, MRPS24, NEXN, URGCP-MRPS24, LRFN3, SPOCD1, B3GNT9, TTK, DRP2, TRAPPC2B, SNX3, SELENOM, RIN1, IRAG1,
SIRT2, DMWD, DRC9, ZNF827, TPRA1, ZNF444, PEA15, PURB, TRIOBP, TPM4, QKI, FAAP24, CSRP1, ZNF446, PGM3, RP2, TTYH3, UBQLN2, SUPT5H, B3GLCT, SLC9A3, FAM120C, NEXN-AS1, PLXDC1, SMAD3,
LOC100130172, IGF2BP3, ZNF574, DLGAP4, RTL8C, LOC286437, SLC2A6, ULBP2, AHRR, CDC50A, SLC22A4, CNN2, MAVS, ZNF776, GLIPR1, UBE2M, SHISA4, OPA3, EMILIN2, AHDC1, COL5A1, CALD1, ZNF587, FMNL3, SPACA6,
ITGAV, MB21D2, RAB13, GPATCH1, FAM13B, MBTPS2, NAV1, SAMD4B, COLGALT1, ASPM, TBC1D10B, ZNHIT6, MEGF6, FBXL18, TGFBI, SNX7, TFE3, DPYSL3, MYL9, SCRN1, MDGA1, GOPC, COL6A2, IL11, TRIO,
CHPF2, MAP1LC3A, SACS, ZNF324, TPM2, BACE1-AS, DAGLB, DDA1, SERPINH1, ZNF548, MAGED1, HLA-L, SNHG28, ANKFY1, RIPOR3, NETO2, FLOT1, GPR68, RTL8B, CNN3, PKD1L1, LACC1, SH3BP5L, RFTN1, CCDC81,
ASCC3, DMAC2, ARHGEF40, PRAF2, MSL3, RRAGA, MMP19, SNORD17, PHTF1, PDLIM5, MATCAP2, ANKRD52, LPP, EVA1B, LOC100287837, GNAI2, CALU, COL7A1, SH2B3, DEPDC1, B3GALT6, LOXL3, SURF4, B4GALT1, BACE1,
TPM1, PTGFRN, GPR176, FRMD6, IL17RA, PIK3CD, DLX2, TCTN2, PABIR3, SNORA59A, AMIGO1, CKAP4, VAMP3, TAGLN, ENG, ZYX, IGFBP7, GBP2, AIDA, SERPINB8, TGFB1I1, TSPYL1, GPX8, LOC100506634, KDELR2,
WAC-AS1, MN1, RRAGB, PDCD5, TAGLN2, ITGA5, LAMC1, TNC, CERCAM, CEMIP2, PROSER3, KALRN, ACTR3, OTULINL, CUL4B, STC2, TFAP2C, DYRK1B, PAF1, ZC3H12A, C10orf55, VANGL1, COL6A1, ETNK2, TNIP1,
PCDHGA11, TLN1, ZZEF1, IQGAP3, CASTOR1, DGCR11, SYNJ2, ICMT, PCDHGB2, PCDHGA7, PLOD2, ARHGAP24, HIVEP1, DCBLD1, PCDHB9, BIRC2, PCDHGB7, LTBP3, TBC1D13, VASP, KIF4A, SLC30A7, ZNF211, AMZ1, RUNX2,
FHL1, SCG5, COL16A1, IKBKG, ZNF134, CLSTN1, ARPC5, ATOSB, TLE4, TRIM62, CNTLN, KBTBD2, KATNAL1, ZNF585A, CAPN12, URGCP, TRIM28, KIAA1614, PLAU, SACK1D, P2RX6, C7orf25, CCDC107, MIR4657, ZNF417,
ZNF324B, NFIX, LOC389831, COL5A3, STARD4-AS1, GLT8D2, NAALAD2, EXTL3, NCOR2, ARID1B, MYLK2, KLHL9, C5orf34, MAP7D1, CACNA1C, CDIPT, SUN2, PCDHGC5, CRCP, PCDHGA4, LMOD1, PCDHGA5, CCDC18, CARD6, PCDHGA1,
CFAP58, AOX1, RARB, H6PD, SPEG, FBXO32, UBE3C, SMG6, PCDHGB3, SH3GLB1, FAM3A, PCDHGA6, TBCB, PCDHGA8, DIDO1, PCDHGC4, USP33, PCDHGA3, PLEKHG2, ZNF771, DDR2, PCDHGB6, PCDHGA2, FHAD1, PCDHGB1,
PCDHGA9, PPIC, PTPRG, ATXN1, TRAM2, STK17A, BICRA, FKBP9, MAP3K14, BTBD19, SRF, CC2D1B, LAMA2, MTCL3, CAP2, PCDHGB4, SYDE1, FBRS, PCDHGA10, LOC100507156, ABR, KIAA2013, RARS2, FKBP14, CDK13,
SGCB, LOC100652925, AQP1, MELK, RCN1, PCDHGA12, CHST12, PPP4R1L, ZHX3, FOSL2, HBS1L, OTULIN, PPP1R9B, ARHGEF1, LOC100506639, C19orf12, GLIS3, ARFGAP1, PSTPIP1, SERINC1, SDF4, ACTN1, SEC24D, CNN1, RFLNB,
AP1M1, DCTN3, RSU1, CAPZB, ZNF618, ZFX, MIR23AHG, ZNF584, MZF1, VCL, TP53TG5, CD99L2, PLBD2, MTCL2, PLEKHM2, SH3BGRL3, TRMT2B, ACO1, MSN, FNDC5, ATP6AP2, RLIM, CENPI, ACP2, SPARC,
ZBTB47, SCARNA22, PGF, CCDC9B, WDR13, LOC642852, CCDC22, SUSD2, MIP, PCDHGB5, SSPN, ETV3L, SNX12, FIRRM, SLC25A34, SIX5, ABL1, MIR3936HG, TNS3, DBNL, RNF216, ACTN4, MAGT1, ARHGAP33, SOD2,
CSF1, PODNL1, LIMS1, LAMB1, GTSE1, ALKBH6, ATRX, RGS3, DMPK, CD58, ZNF274, PAIP1, TSPYL4, NREP, ALCAM, PRKACB, PRICKLE2, FOCAD, TBC1D23, NFKBIB, PAPLN, GPRASP3, PRPF40B, ZNF530, CYB561A3,
MAGED2, GFPT2, CENPL, VAMP4, PCDHGC3, PFN1, CSF1R, KIF14, TRIM32, P3H1, C20orf144, PARVA, MYH9, PIP5K1C, DPY19L3, ZNF674, H2AZ2, TCEA2, RBM42, BACC1, WDR45, IFT74, ZNF773, ROPN1L, ZC3H7B,
ACOT9, ZNF304, MED23, TAOK2, WWC3, COL27A1, LOC100132272, ZMIZ1, TP53INP2, LOC100129518, CHST14, WIZ, OSTM1, TMSB4X, CDK16, SLC39A13, SMTN, CTSO, PIGK, BRD9, WDR1, HHIPL2, FGD5, TPBG, SAP30L,
TGOLN2, ACTA2, SNX21, AGPAT4, PDLIM7, NCOA5, HSPB6, VCAN, CREB3, ANKRD13A, PKD2L2, UTRN, SPIN2B, ADM, DNAPTP3, MFAP2, PLOD1, ZFP64, ZBTB8A, LOC100294341, KLHL20, AURKA, CENPE, KIF26B, LIN37,
PKNOX1

Low expression (655):
UBE2D1, CISD1, IPMK, RPL24, TRIM54, MIR423, NAXD, STAG2, RPL38, ZWINT, NACA4P, RPL37A, FAAHP1, SLC5A4, VIL1, GPAT2, NAPSA, TMED3, RASGRP4, STK26, MIF4GD, TNFRSF11A, ABHD1, LCK, CPLX1,
TNNC1, XIAP, NDUFA3, LOC400590, RPL13AP5, LOC100506114, RPS29, SLC25A23, RMND5B, LOC100130987, ACBD4, LTC4S, RNF39, CNNM3, DNAH14, ROCK1P1, SLX1A-SULT1A3, EHHADH-AS1, NDUFB9, ABCG5, PTRH2, LYSET, ATP5MJ, DNASE1L2, CHRD,
RPL31, BTNL9, SNRPG, RPS11, DNAAF1, NPPA, PRR15L, CTC1, EEF1B2, SMG1P2, HIBCH, TMEM38A, ANKRD65, C11orf65, ZBTB11-AS1, CAMSAP3, BMP8B, MYBPC3, EEF1G, CFAP298, RNU7-1, CIMIP7, CEP63, SULT2B1, MDS2,
TRAPPC9, PARL, RPL30, DYNLL2, RUNDC3A, TMEM102, MRPS23, TBR1, EHHADH, ACRBP, SLC25A19, PHYKPL, POLR1C, UBL5, KHK, N4BP3, PLEKHA7, TOMM6, FGD3, UQCC2, PET100, EEF1E1-BLOC1S5, EIF4A3, TBC1D22B, ESRRA,
SLX1A, LRRC20, TMEM186, CYSTM1, ECI1, MRPL58, ATP5MK, RNASEH1-DT, LOC100506321, METTL2A, MAX, SCD, STKLD1, CFAP70, NFKBIL1, CBR4, SLIRP, TRAP1, LOC100287497, XKR8, CATSPERZ, SRCIN1, NF1, C6orf136, FAHD2CP,
DPY30, HDDC3, EIF1AD, TRMT112, ZNF488, BLOC1S5, SAMD10, AKTIP, INSR, PGAM5, GRHL1, NIPA1, AP1G2, CLUHP3, MSI2, COG2, RDH13, POLR1H, FBXO22-AS1, FBXO22, LOC202181, AFTPH, SMPD5, TTC9, MRPL45P2, ATP5PD,
COA5, COASY, SLIRP-OT1, ZFHX2, RPS18, MYH3, SDHAF3, DDX41, TMC8, LOC728613, NUDT14, CAMKMT, POLR1D, MYO15A, POLR3E, TAS2R5, COLEC11, NPM3, ENTPD3, VMA12, APRT, CNBP, NPEPPS, C19orf38, MIR4426,
NDUFB1, RBIS, LOC646021, TRUB1, UQCRH, ODAD1, UQCR11, NDUFAF7, HSPA9, SNRPF, NSUN4, PLD6, STX18-AS1, SLC2A4, FDXR, TIMM9, SIMC1, DYDC2, EMC10, SDHAP3, ZNF7, SPRN, METTL8, DIPK1B, RAB3IP,
MIR611, GTF3C2, CGREF1, LOC100287042, TAPT1-AS1, MRPL21, LGALS8, MTLN, EIPR1, SLC11A1, MIR632, LRGUK, SACK1E, RPS15A, ATP5F1EP2, PHOSPHO2, PFKFB1, TRIT1, IQANK1, ZNF57, RNF32, CNOT11, RAD51L3-RFFL, SLC60A1, ZFP62,
NCR3LG1, IMMT, TLE2, RTN3, NDUFA2, RPL36, PCCB, SLC37A4, NDUFAF8, PPP1R27, MIR573, SCAI, NBEAL2, GARIN5A, FIBP, LOC100507316, ERP29, POLG2, COX17, VRK2, LOC100507546, SPATA2L, LNX2, COA4, LOC100093631,
MDH1, FGF11, POLR1B, METTL21A, UQCRB, KICS2, SULT1A3, TEX19, OVGP1, SLIT1, EEF1E1, TOP6BL, MAIP1, SULT1A2, KCNH2, LOC145837, PAIP2, AKR1A1, TMEM258, TUFM, RPL23P8, TMEM128, ABCA3, TNFRSF10A-DT, COX6C,
MCRIP2, POLR2D, NIFK, NPC1L1, SFXN4, TOB1-AS1, SNORD25, ZNF165, VARS2, FGFR4, COX5B, ADCY4, FNDC8, C11ORF48, NDUFB3, IMPA2, CAMLG, RPEL1, RPL35A, MRPL11, CIAO3, COX7C, PTPN6, TSPAN33, GTF3C2-AS1,
NPR1, NDUFB10, SPOCK2, NAT10, SMPDL3B, TP73, MRPL13, MRPL10, JAG2, EBAG9, RAN, MTX2, PRDX5, EIF2B2, CARMIL3, SDHAF2, CCDC51, LOC100507501, STAT6, PRR13, UQCRHL, METTL5, MRPL27, ZFYVE28, PIK3CB,
DLEC1, TRAF7, LINC00482, SUMO2, NACA2, GMCL1, PKP2, MINAR1, GLB1L2, PIGF, ARMC7, RB1, LOC728323, RFFL, STN1, PPP2R5A, RNF32-DT, NUP210, FAM222B, RNF149, COL9A3, MAPK15, DDX19B, LOC100506379, KGD4,
UQCC6, PCBP1, RAD51B, MIR9-3HG, PAIP2B, RAB37, RBM34, MRPS5, NME2, MT-TP, PFDN6, RHPN1, CHCHD6, PHB1, WDR74, FLJ21408, SLC48A1, BAIAP3, MKRN2OS, HSP90AB3P, PYGM, PMEL, AGO2, PWWP2A, EXOC6,
MIR3917, OARD1, EIF2D, MIR1292, CFL1P1, RAMAC, PDF, DNAJC19, ATP8B5P, PYM1, NOP10, NANOS1, DNAH2, CHCHD10, CHRAC1, MRNIP, ZNF232, DHDH, TSGA10, RPS10, TSEN54, TSFM, MIR4723, ARHGAP9, TTYH2,
RUFY1, LRPPRC, NME1-NME2, MRPS9, SLC4A5, MRPS18A, KCNQ4, MRPS18B, RN7SL2, MRPL44, C2orf68, PWP2, RPL8, POLR2H, RAPSN, EIF3H, PNP, MRPL15, RPL13, SUGT1P3, PCGF1, TSN, BSX, COX7A2L, PCF11,
HYPK, SNU13, RPL22L1, PHB2, NTHL1, HMOX2, RADX, MIR3654, RPS9, NACA, IQCB1, SHISAL2B, MBNL3, FES, OXNAD1, CHCHD5, MRPS7, TOMM20L, BKGD, SACK1H, EPCIP-AS1, COA8, RSL24D1, PTPMT1, RPS14,
TES, CALML4, MYO1D, RPS10-NUDT3, ZNF846, SRP68, PTCD3, UBE2D2, PLEKHB1, TEN1, DMAC2L, SNORD59A, TERF2, ZNF766, PLS1, OXA1L, BICDL1, KAT8, CCT2, FOS, TKFC, THEM6, HEATR1, BRD2, WDR43,
SOCS7, NIFK-AS1, ULK3, RPL32, CDC42BPG, NDUFA12, TFG, KIAA0319, ALKBH2, CNNM4, NOPCHAP1, LOC100294145, CTSV, LONP1, UQCRQ, IGFALS, NCKAP1L, FAM86C2P, C22orf15, PNPT1, HSD11B2, E2F6, TM7SF2, TEC, RCHY1,
RNF139, TOB1, NUDT7, INPP5B, LOC653712, CASZ1, TMCO6, MGAT4A, PWWP2B, NDUFB4, BLTP3A, CRHR1, FAM162A, COIL, H3P6, H4C3, MATK, CHRNA3, EIF3IP1, MTHFD2, RPL23A, CMA1, TIGD4, MAPKAPK3, ACSF3,
FAU, NDUFS3, ZNF16, DBP, GJD3, PA2G4, MRPL46, SLC25A39, PCBD1, CIPC, H2BC6, GEMIN7, ZMYND12, GABARAPL2, TMCC1, UPB1, TMEM217, FBXL16, CDC42SE2, THAP4, THOC6, HSPD1, THOC3, RPS3, SNORD98,
RPL4, LIPT1, TRIM7, DBI, STK16, DENND1C, C2orf15, TMC7, C6orf52, MACROD1, MLX, FRMD5, ZNG1B, LOC648771, NDUFC2-KCTD14, DHRS13, TMEM41B, CMC1, MOAP1, NECAP1, MDM2, EFNA3, NELFA, TMT1B, MRPL3,
ZNF593, TPD52, TRAPPC2L, HSDL2-AS1, PFDN5, F12, FOXN2, CIAO1, UNC50, ZNF252P-AS1, SMARCD2, DHCR7, SNRPA1, LOC285074, VSIG10L, EFCAB13, STAMBP, C1orf50, RPL10A, RN7SL1, PIERCE1, TSLIG1, PPFIBP2, NIP7, PTAFR,
TYW5, RPL14, HAUS4, PRKCZ, TTC3P1, SLC25A4, TRIM37, MAD2L1BP, TIMCC, RPL36AL, C8orf76, ALPK3, MRPL30, MIX23, ATP7B, GNPAT, DNAJA4, TTN-AS1, GART, PGAP2, C10orf95-AS1, LAMTOR2, HAGHL, CEBPZOS, SSB,
TCP10L, HSP90AA4P, PPM1G, FGD4, TCEA1, FANCL, MCF2L, AVIL, BOLA3, PIK3AP1, TFAP4, DCLRE1A, FOXRED1, LOC100049716, BANF1, POLL, YARS2, PLPBP, ZSCAN32, TMEM45B, PLEK2, SNHG19, ASRGL1, FASN, BNIPL,
PDE3B, ARF2P, DNAAF2, PRKRA
